# GOBP_CELLULAR_RESPONSE_TO_GAMMA_RADIATION

Organism: Homo sapiens
Source: MSigDB 2026.2.Hs, GO biological process

cellular response to gamma radiation

Members (21):
MIR21, YAP1, TMEM109, RAD51, XRCC6, CRYAB, WRN, XRCC5, ELK1, MDM2, HRAS, KDM1A, RPL26, TSPYL5, HSF1, TP53, ATR, EGR1, CYBA, MAP3K20, ATM

Exact source: GO:0071480
